microRNA set: KLRK1
Species: Homo sapiens
Database: miEAA, miRTarBase mature

microRNAs (3):
hsa-miR-148b-3p hsa-miR-335-5p hsa-miR-9-5p
